Organism: Bos taurus
Source: Gene Ontology annotations
Aspect: molecular function
Evidence codes: IBA biological aspect of ancestor; IEA electronic annotation; ISS sequence or structural similarity

Genes annotated directly (1):
- ANKLE2 (ankyrin repeat and LEM domain containing 2): enables, IBA

Genes annotated directly: enables, IEA (6):
- CTTNBP2NL (CTTNBP2 N-terminal like)
- GNA12 (G protein subunit alpha 12)
- SMG5 (SMG5 nonsense mediated mRNA decay factor)
- STRN (striatin)
- STRN3 (striatin 3)
- STRN4 (striatin 4)

Genes annotated directly: enables, ISS (5):
- PPME1
- ENSA (endosulfine alpha)
- ARPP19 (cAMP regulated phosphoprotein 19)
- FOXO1 (forkhead box O1)
- MASTL (microtubule associated serine/threonine kinase like)

GO term: protein phosphatase 2A binding
Binding to protein phosphatase 2A.
Identifier: GO:0051721
Parent terms: is a protein phosphatase binding
